Organism: Rattus norvegicus
Source: Gene Ontology annotations
Aspect: biological process
Evidence codes: ISO sequence orthology

Genes annotated directly (1):
- Kat7 (lysine acetyltransferase 7): involved in, ISO

Further genes annotated to more specific terms (3):
Atf2, Jun, Mapk13

GO term: response to anisomycin
Any process that results in a change in state or activity of a cell or an organism (in terms of movement, secretion, enzyme production, gene expression, etc.) as a result of an anisomycin stimulus.
Identifier: GO:0072739
Parent terms: is a response to chemical
Child terms with annotated genes: cellular response to anisomycin (3)
